CTB-43E15.3
Homo sapiens, miEAA, NPInter precursor

microRNAs (2):
hsa-mir-30c-1, hsa-mir-98
